Relations of Homo sapiens LHFPL5 in MSigDB transcription factor motif sets, through Pathway Commons

LHFPL5 has its expression controlled by REST.